Organism: Homo sapiens
Source: DSigDB
Evidence: text mining of abstracts

Genes named with it (1):
- TCP1 (t-complex 1): PMID 22879438, 22571195, 24021907, 24868900, 21446140

Compound: Ganite
